# thyronamine and iodothyronamine metabolism

Organism: Homo sapiens
Source: Biocyc, Enrichment Map gene sets

Genes (3):
- DIO1 (iodothyronine deiodinase 1)
- DIO2 (iodothyronine deiodinase 2)
- DIO3 (iodothyronine deiodinase 3)

Identifier: PWY-6688
